# ER-Phagosome pathway

Organism: Homo sapiens
Source: miEAA, miRPathDB Reactome mature

microRNAs (7):
hsa-miR-148a-3p, hsa-miR-324-5p, hsa-miR-331-3p, hsa-miR-346, hsa-miR-423-3p, hsa-miR-615-3p, hsa-miR-653-5p
